# positive regulation of mitotic sister chromatid separation (GO:1901970)

Organism: Homo sapiens
Source: miEAA, GO Annotations indirect mature

microRNAs (168):
hsa-miR-6077, hsa-let-7a-5p, hsa-miR-24-2-5p, hsa-miR-181b-5p, hsa-miR-25-3p, hsa-miR-6822-5p, hsa-miR-4469, hsa-miR-149-5p, hsa-miR-4470, hsa-miR-23b-3p, hsa-let-7b-5p, hsa-miR-4297, hsa-miR-182-5p, hsa-miR-548aj-5p, hsa-miR-6792-5p, hsa-miR-185-5p, hsa-miR-765, hsa-miR-4677-3p, hsa-miR-6884-5p, hsa-miR-92a-3p, hsa-miR-5683, hsa-miR-3622b-5p, hsa-miR-6749-3p, hsa-miR-124-3p, hsa-miR-4797-5p,
hsa-miR-520d-5p, hsa-miR-148a-3p, hsa-miR-4306, hsa-miR-4282, hsa-miR-3622b-3p, hsa-miR-6507-3p, hsa-miR-6511b-3p, hsa-miR-125b-5p, hsa-miR-766-5p, hsa-let-7a-2-3p, hsa-miR-26a-2-3p, hsa-miR-4311, hsa-miR-3652, hsa-miR-181d-5p, hsa-miR-646, hsa-miR-4657, hsa-miR-135a-3p, hsa-miR-26a-1-3p, hsa-miR-762, hsa-miR-4428, hsa-miR-6880-5p, hsa-miR-708-5p, hsa-miR-2113, hsa-miR-4452, hsa-miR-181a-5p,
hsa-miR-1229-3p, hsa-miR-3622a-3p, hsa-miR-425-5p, hsa-miR-101-3p, hsa-miR-494-3p, hsa-miR-3119, hsa-miR-3919, hsa-miR-4446-3p, hsa-miR-367-3p, hsa-miR-554, hsa-miR-6890-3p, hsa-miR-92b-3p, hsa-miR-155-5p, hsa-miR-135b-5p, hsa-miR-548f-5p, hsa-miR-371b-3p, hsa-miR-34a-5p, hsa-miR-1911-5p, hsa-miR-548x-5p, hsa-miR-6862-3p, hsa-miR-135a-5p, hsa-miR-24-3p, hsa-miR-219b-3p, hsa-miR-6765-3p, hsa-miR-1323,
hsa-miR-1225-3p, hsa-miR-10a-5p, hsa-miR-16-5p, hsa-miR-4430, hsa-miR-552-3p, hsa-miR-4668-5p, hsa-miR-1233-3p, hsa-miR-4644, hsa-miR-181c-5p, hsa-miR-4778-5p, hsa-miR-3123, hsa-miR-195-5p, hsa-miR-214-3p, hsa-miR-5581-5p, hsa-miR-5584-5p, hsa-miR-4498, hsa-miR-30c-5p, hsa-miR-3613-3p, hsa-miR-6875-3p, hsa-miR-122-5p, hsa-let-7e-5p, hsa-miR-188-3p, hsa-miR-6750-5p, hsa-let-7i-5p, hsa-miR-32-5p,
hsa-miR-93-5p, hsa-miR-3940-3p, hsa-miR-548u, hsa-miR-548o-3p, hsa-miR-548n, hsa-miR-6847-3p, hsa-miR-4491, hsa-miR-3662, hsa-miR-504-3p, hsa-miR-150-5p, hsa-miR-24-1-5p, hsa-miR-3135b, hsa-miR-6770-3p, hsa-miR-548t-5p, hsa-miR-485-5p, hsa-miR-1226-3p, hsa-miR-6784-3p, hsa-miR-183-3p, hsa-miR-5681b, hsa-miR-142-3p, hsa-miR-4492, hsa-miR-1301-3p, hsa-miR-4721, hsa-miR-7161-5p, hsa-miR-363-3p,
hsa-miR-335-5p, hsa-miR-423-3p, hsa-miR-299-3p, hsa-miR-497-5p, hsa-miR-5003-5p, hsa-miR-3127-5p, hsa-miR-4779, hsa-miR-140-3p, hsa-miR-548az-5p, hsa-miR-548g-5p, hsa-miR-133a-5p, hsa-miR-6792-3p, hsa-miR-4703-3p, hsa-miR-542-3p, hsa-miR-4778-3p, hsa-miR-4756-3p, hsa-miR-532-3p, hsa-miR-4536-5p, hsa-miR-4716-5p, hsa-miR-2053, hsa-miR-6823-5p, hsa-miR-4641, hsa-miR-484, hsa-miR-3943, hsa-miR-4490,
hsa-miR-218-5p, hsa-miR-936, hsa-miR-1252-3p, hsa-miR-636, hsa-miR-219a-2-3p, hsa-miR-4467, hsa-miR-203a-3p, hsa-miR-9500, hsa-miR-216a-5p, hsa-let-7g-3p, hsa-miR-1248, hsa-miR-4679, hsa-miR-6511a-3p, hsa-miR-524-5p, hsa-miR-5001-5p, hsa-miR-3148, hsa-miR-4691-5p, hsa-miR-1247-3p
